Organism: Homo sapiens
Source: Rat Genome Database disease ontology annotations
Evidence codes: IAGP association of genotype and phenotype

Genes annotated directly (1):
- ZNF668 (zinc finger protein 668): IAGP from ClinVar; IAGP from OMIM; IAGP from ClinVar PMID:25741868

Disease: NEURODEVELOPMENTAL DISORDER WITH POOR GROWTH, LARGE EARS, AND DYSMORPHIC FACIES
This disease is an autosomal recessive disorder characterized by poor growth, large ears, and dysmorphic facies as well as hypotonia and global developmental delay with impaired intellectual development.
Identifier: DOID:9005566
Synonyms: NEDGEF; ZNF668-RELATED CONDITION
Parent terms: is a Facies; is a Neurodevelopmental Disorders; is a Growth Disorders
